# beta-N-acetylhexosaminidase activity

Organism: Canis lupus familiaris
Source: Gene Ontology annotations
Aspect: molecular function
Evidence codes: IBA biological aspect of ancestor; IEA electronic annotation

Catalysis of the hydrolysis of terminal non-reducing N-acetyl-D-hexosamine residues in N-acetyl-beta-D-hexosaminides.

Genes annotated directly (4):
- HEXA (hexosaminidase subunit alpha): enables, IEA; IBA
- HEXB (hexosaminidase subunit beta): enables, IEA; IBA
- GM2A (ganglioside GM2 activator): enables, IEA
- HEXD (hexosaminidase D): enables, IEA

Further genes annotated to more specific terms (1):
OGA

Identifier: GO:0004563
Parent terms: is a hexosaminidase activity
Child terms with annotated genes: beta-N-acetylglucosaminidase activity (1)
